BCR
Homo sapiens, NetPath, ConsensusPathDB

Genes (129):
VAV1 NFATC2 SH2B2 PRKCQ MAPKAPK2 BCAR1 NCK1 BANK1 EIF4EBP1 STAT1 CRK MAPK14 CHUK BCL6 NFKBIA CCL4L2 PLCG2 CDK6 CARD11 ZAP70 BLK FCGR2B HCK CD72 PIP4K2B
PIK3R1 PTPN6 MALT1 IGHM ITPR2 GRB2 GTF2I CRKL GSK3B SHC1 CR2 PRKD1 PTK2 LYN LCP2 PIK3R2 TEC FOSB CCL3 SOS1 LCK ATF2 PTK2B ITK HCLS1
STAP1 PIP4K2A FOXO1 PTPN11 CD22 PTPN18 ITPR1 RELA PDPK1 CD79A SH3BP2 PIP5K1C RAPGEF1 BCL10 CDK2 CD19 CDK4 PIK3CG RPS6KA1 PRKCD CBL CHST15 LIME1 STAT3 PRKCB
CCL4L1 SYK SOS2 NEDD9 BTLA JUNB VAV2 BLNK PLEKHA1 MAPK8 GSK3A HNRNPK FOS CD79B BTK GAB1 MAP3K7 PIP5K1B BAX MAPK3 PDPK2P SLA2 CASP7 IKBKB FOXO3
JUN CREB1 RASA1 NFATC3 TCL1A PIP4K2C CD81 PIP5K1A CCL4 ELK1 MAPK1 FYN CTNNB1 CDK7 DOK1 IFITM1 PLCG1 CBLB PLEKHA2 DAPP1 AKT1 CD5 RPS6 RASGRP3 RB1
CASP9 CYCS LAT2 RPS6KB1
